# PMC9733344-13195 2022 1127 MOESM20 ESM.xlsx-SYNGO Up Input List-Your Genelist Input

Organism: Homo sapiens
Source: Enrichr library Rummagene signatures
Set type: gene sets mined from supplementary tables of open-access papers
Resource: https://rummagene.com/

Labelled up (109):
ACAA2, ACADL, ACADM, ACE, ACSBG1, ACSF2, ACSS1, AK1, ALDH1L1, ALDH2, ALDH4A1, ALDH6A1, ALDH7A1, ALDOC, ANK1, ANXA2, ANXA2P2, AQP1, AQR, ATP1A1, CALB2, CDC42BPB, CDC42EP4, CKB, CKM,
CNP, CP, CPT2, DDX17, DYNC1H1, ECI1, EFCAB5, EFHD2, EML2, ENO1, EPB41L3, EPHX1, ETFB, EZR, FABP3, FGG, FLNA, GFAP, GOT1, GPI, GSTM1, GSTM5, GSTO1, GTF2I, HNRNPM,
IDE, INA, ISOC1, ITPR1, IVD, LDHB, LLGL1, LMNA, LMNB1, LMNB2, LYN, MACF1, MAG, MAP1B, MDH1, MOG, MSN, MTHFD1, MTUS1, MYH10, MYH9, MYO1D, MYO6, NEFH, NEFL,
NEFM, NQO1, NUTF2, PEBP1, PGK1, PGM1, PLCB3, PLEC, PPP1R3F, PVALB, PZP, RBM25, RDX, RGS6, SIPA1L1, SLC12A2, SLC4A1, SLC6A11, SPTA1, SPTAN1, SPTB, SPTBN1, SPTBN2, SPTBN4, SUCLG2,
SYNE1, SYT6, TMPO, TST, TTC39C, TTR, VAT1L, VCL, VIM

Study: PMC9733344
